Organism: Pseudomonas aeruginosa PAO1
Source: Gene Ontology annotations
Aspect: cellular component
Evidence codes: IEA electronic annotation

Genes annotated directly (2):
- PA4025 (ethanolamine ammonia-lyase small subunit): located in, IEA
- eutB (ethanolamine ammonia-lyase large subunit): located in, IEA

GO term: bacterial microcompartment
An organelle found in bacteria consisting of a proteinaceous coat containing metabolic enzymes whose purpose is the sequestration or concentration of metabolites and which has the appearance of a polygonal granule by electron microscopy.
Identifier: GO:0031469
Parent terms: is a intracellular membraneless organelle
Child terms with annotated genes: ethanolamine degradation polyhedral organelle (2)
